GO0005768 endosome
Rattus norvegicus, miEAA, miRWalk GO mature

microRNAs (6):
- rno-miR-1-3p
- rno-miR-128-3p
- rno-miR-133a-3p
- rno-miR-133b-3p
- rno-miR-146a-5p
- rno-miR-290
